# 1-(4-iodo-2,5-dimethoxyphenyl)propan-2-amine binding

Organism: Bos taurus
Source: Gene Ontology annotations
Aspect: molecular function
Evidence codes: IEA electronic annotation

Binding to the amine 1-(4-iodo-2,5-dimethoxyphenyl)propan-2-amine, a serotonin receptor agonist that can act as a psychedelic drug.

Genes annotated directly (1):
- HTR2A (5-hydroxytryptamine receptor 2A): enables, IEA

Identifier: GO:0071886
Synonyms: (+/-)2-(4-iodo-2,5-dimethoxy-phenyl)-1-methyl-ethylamine binding; 1-(4-iodo-2,5-dimethoxyphenyl)-2-aminopropane binding; 4-iodo-2,5-dimethoxyphenylisopropylamine binding
Parent terms: is a amine binding
